Organism: Rattus norvegicus
Source: Rat Genome Database disease ontology annotations
Evidence codes: ISO sequence orthology

Genes annotated directly (1):
- Kat6a (lysine acetyltransferase 6A): ISO from ClinVar PMID:30578106

Disease: Vein of Galen Aneurysm
Identifier: DOID:9003879
Synonyms: Ectasia or varix of the vein of Galen; Galenic arteriovenous malformation; Galen vein aneurysm; Vein of Galen aneurysm malformation; VGAM
Parent terms: is a Vein of Galen Malformations
